# general transcription initiation factor activity

Organism: Rattus norvegicus
Source: Gene Ontology annotations
Aspect: molecular function
Evidence codes: IBA biological aspect of ancestor; IEA electronic annotation

A molecular function required for core promoter activity that mediates the assembly of the RNA polymerase holoenzyme at promoter DNA to form the pre-initiation complex (PIC). General transcription factors (GTFs) bind to and open promoter DNA, initiate RNA synthesis and stimulate the escape of the polymerase from the promoter. Not all subunits of the general transcription factor are necessarily present at all promoters to initiate transcription. GTFs act at each promoter, although the exact subunit composition at individual promoters may vary.

Genes annotated directly (2):
- Dr1 (down-regulator of transcription 1): enables, IEA
- Tbpl1 (TATA-box binding protein like 1): enables, IBA

Further genes annotated to more specific terms (46):
Gtf2e2 Taf11 Gtf3c6 Taf1 Gtf3c4 Taf5 Gtf3c2 Taf9b Ubtf Gtf3a Prrx2 Drap1 Gtf2b Gtf2f1 ENSRNOG00000064241 Tbp Taf2 Gtf2e1 Slc25a2 Gtf2f2 Ccnh Gtf2a1 Snapc4 Tbpl2 Taf6l
Snapc2 Gtf2h4 Taf6 Taf7l Gtf3c5 Gtf2h2 Taf1c Gtf2a2 Taf12 Gtf3c1 Taf11l1 Gtf3c3 Taf10 Prrx1 Gtf2h3 Ubtfl2 Brf2 Taf9 Rrn3 Taf4 Taf7

Identifier: GO:0140223
Synonyms: basal transcription factor activity; general transcription factor activity; GTF activity
Parent terms: is a molecular_function
Child terms with annotated genes: RNA polymerase III general transcription initiation factor activity (9); RNA polymerase I general transcription initiation factor activity (5); RNA polymerase II general transcription initiation factor activity (37)
